Organism: Rattus norvegicus
Source: Gene Ontology annotations
Aspect: biological process
Evidence codes: IEA electronic annotation; ISO sequence orthology; ISS sequence or structural similarity

Genes annotated directly (5):
- Nab1 (Ngfi-A binding protein 1): acts upstream of or within, ISO | involved in, IEA
- Nab2 (Ngfi-A binding protein 2): acts upstream of or within, ISO | involved in, IEA
- Nme2 (NME/NM23 nucleoside diphosphate kinase 2): involved in, ISS; ISO
- Sgpp1 (sphingosine-1-phosphate phosphatase 1): involved in, ISS; ISO
- Tfap2c (transcription factor AP-2 gamma): acts upstream of or within, ISO

Further genes annotated to more specific terms (70):
Abca12, Alox15b, Atoh1, Bmp4, Cd109, Cops3, Cyp27b1, Dll1, Dsg1, Dsp, Erbin, Errfi1, Esrp1, Etv4, Extl3, Ezh2, Foxc1, Gdf3, Grhl1, Hes1, Hes5, Hey1, Hey2, Hoxa7, Kdf1,
Keap1, Klf7, Krt10, Krt14, Krt15, Krt2, Krt36, Krt84, Macroh2a1, Macroh2a2, Maff, Mafg, Med1, Mir125b1, Mir125b2, Msx2, Mycl, Mycn, Ncoa3, Notch1, Numa1, Ovol2, Ovol3, Pkp1, Ppard,
Prkch, Ptch1, Ptch2, Reg3a, Reg3b, Reg3g, Rock1, Rock2, Sfn, Sfrp4, Shoc2, Sprr5, Srsf6, Sult2b1, Tmem79, Tp63, Trim16, Vdr, Zfp36, Zfp36l1

GO term: regulation of epidermis development
Any process that modulates the frequency, rate or extent of epidermis development.
Identifier: GO:0045682
Synonyms: regulation of epidermal development
Parent terms: is a regulation of developmental process
Regulates: regulates epidermis development
Child terms with annotated genes: regulation of epidermal cell differentiation (68); negative regulation of epidermis development (17); positive regulation of epidermis development (35)
